Organism: Danio rerio
Source: Gene Ontology annotations
Aspect: biological process
Evidence codes: IBA biological aspect of ancestor

Genes annotated directly (2):
- top2a (DNA topoisomerase II alpha): involved in, IBA
- top2b (DNA topoisomerase II beta): involved in, IBA

Further genes annotated to more specific terms (40):
abraxas1, abraxas2, akap8l, arhgef10, aurkb, bccip, ccdc61, cdca8, cenpi, cep192, clasp2, ewsr1a, kif11, kif23, kntc1, map9, mzt1, ncapd2, ncapg, ncapg2, ncaph2, ndc80, nuf2, nusap1, phf13,
ran, seh1l, si:ch211-161h7.4, ska1, ska2, ska3, smc2, smc4, spdl1, spice1, tex14, tpx2, wrap73, znf207a, znf207b

GO term: sister chromatid segregation
The cell cycle process in which sister chromatids are organized and then physically separated and apportioned to two or more sets.
Identifier: GO:0000819
Parent terms: is a chromosome organization; is a nuclear chromosome segregation
Child terms with annotated genes: mitotic sister chromatid segregation (40); sister chromatid biorientation (2)
